defense response to virus (GO:0051607)
Homo sapiens, miEAA, GO Annotations mature

microRNAs (1):
- hsa-miR-26b-5p
